endocardial cushion to mesenchymal transition
Homo sapiens, Gene Ontology annotations

A transition where an endocardial cushion cell loses apical/basolateral polarity, severs intercellular adhesive junctions, degrades basement membrane components and becomes a migratory mesenchymal cell.

Identifier: GO:0090500
Parent terms: is a cardiac epithelial to mesenchymal transition
Child terms with annotated genes: endocardial cushion to mesenchymal transition involved in heart valve formation (1)
Aspect: biological process
Evidence codes: IEA electronic annotation; ISS sequence or structural similarity

Genes annotated directly (1):
- HAS2 (hyaluronan synthase 2): involved in, ISS; IEA

Shown not to apply (2):
- ACVRL1 (activin A receptor like type 1): involved in, ISS
- ENG (endoglin): involved in, ISS

Further genes annotated to more specific terms (1):
EFNA1
